# KP2

Organism: Homo sapiens
Source: Harmonizome dataset DepMap CRISPR Gene Dependency
Set type: cell line
Association: gene-cell line associations by sensitivity of cell line to gene knockdown
Measurement: relative cell proliferation

Pancreatic Adenocarcinoma cell line (Cancer Dependency Map)

Genes (690):
RASSF2, WNT3A, APOA1, ADCYAP1R1, GRM6, MAGEB17, PWWP2B, WLS, FGF14, KLC4, PIR, C11orf87, CPEB1, HOMER2, NLGN4X, GHRHR, PCDHGB2, DDR1, HSPB2, ARSL, ANKRD61, HEPHL1, MYL3, PINK1, LAMB3,
GSDME, SLC23A1, SARDH, ABCC8, KIAA0319, AVP, STOML1, STYK1, PPP1R3B, SLC24A1, ING1, CYP2W1, HMGN3, TP73, MTM1, C3AR1, TNFRSF1B, APOC3, CSNK1A1L, LRP6, KIRREL3, TMEM229B, PCDHGA5, CLEC17A, SSTR2,
KLF6, CYP1A1, BTBD3, SCNN1D, MXD3, TENM4, SPACA7, ID1, CLYBL, TRANK1, SLC13A3, STS, UNC5A, PHYH, DGKZ, TBL1X, SLC51B, SIL1, USP6NL, TTC23, ACSL6, TMOD1, SH3BGR, CLDN10, PTPRU,
PKP2, ARSI, ITGA11, CDPF1, OXGR1, KDM1B, CDA, TMEM239, MSH5, CBY2, DAGLB, C1QB, PCDH19, HPS1, NEU2, DSCAML1, PCDHGA6, RADIL, AANAT, PLXNB3, DNMBP, OR13H1, RGMA, LIMK1, SLC38A7,
KLHL40, CIB3, GFRA3, ITGB6, AEBP1, HYKK, DPYSL4, DNAH5, EEPD1, INSYN1, MARCO, PARM1, REPS2, SEMA4G, ANO1, SNX8, ITPRIP, MEGF11, ZSCAN2, RMND5B, CCNJL, ATP2B4, SLC1A3, AADACL3, PLAC8L1,
BMP2, SCIN, DOCK9, ITGA4, SP5, SHBG, SHISAL1, MAGEH1, FERMT1, OCM2, GPR15, SOX3, RAB3IL1, SRC, APOBEC1, OPN5, ACTA1, PCDHGA11, HOXA11, ARHGEF16, MORC4, PLPP7, ATP1B4, ZNF253, ETFBKMT,
GMIP, UBXN10, TM6SF1, PRDM12, DCANP1, CLIP2, KHDC3L, DNAJC14, UNC5CL, MTNR1B, SLC38A12, ITIH4, MYMK, ABCB5, DLG4, DOCK5, CHRND, PCK1, HTR2A, ZNF169, USHBP1, PKHD1L1, ADAP1, KCNK2, MAGEA11,
DAO, ACRBP, TTR, LMF1, CALCRL, BHLHA15, PLLP, SCN4B, PROB1, TSPAN11, S100P, CYP2C19, CLCN7, DPPA5, ADAMTS8, L1CAM, ITPRID2, WDPCP, OR7C2, MX2, RPH3A, LRRC32, NCMAP, CARD11, ZSCAN31,
ALPI, STXBP1, CSF1R, ASIC4, HFE, TMEM184A, SEPTIN8, FCN2, RNF6, LRRC30, CAND2, GNB1, STAT2, PORCN, ISLR, NIPAL3, CORO2B, PSD, HORMAD2, RP2, CPNE2, GAS6, NPM2, SGSM1, TNS3,
DVL3, TIGD6, SLC41A3, PPEF1, KRT79, VAMP8, KLHL12, DPF3, EFCAB6, TNNI2, SEMA5B, IKZF4, P2RY6, CA7, KASH5, REEP2, AMZ1, KIAA1614, TFF3, CASP7, CLDN16, DCX, PKDREJ, TTYH2, ASB14,
MAST3, CIROZ, GLT6D1, CLEC10A, ITGA3, ATP6V1B1, RND3, SLC9D1, GRK6, IGSF21, FAIM2, RERE, FERD3L, TSSC4, ZNF621, AMER2, ACTR1B, TECPR1, FAM78A, DNHD1, TFDP3, MESP1, CCR5, NRN1L, GPR32,
BMP15, TGM4, SPMIP8, ZBTB39, LRRK1, RHOBTB2, PHF7, SEMA7A, PRND, IYD, ILDR2, THRA, OTX1, NMNAT2, ALOX15B, PIK3C2B, FRS3, RAB31, AGBL1, RBP5, ZFYVE28, SPEF1, CRYGN, MTMR11, FBXO39,
CELF4, STK26, TRIO, RIOX2, PLOD1, MYOM3, CHMP1A, ZNF80, ZNF449, GCSAM, PLCXD2, SLC43A2, RTN3, PEF1, LRCH2, ELFN1, PIAS3, RAC3, MASP2, GRIN3A, SCARB2, ASF1B, DRD5, DNAJB8, TAMALIN,
TCEA3, FZD7, TPM2, SELP, IRAK1, STPG2, HMOX1, KIFAP3, ARNT2, ZNF322, CFAP92, NECTIN4, MEP1A, PROP1, GPC3, DDX43, RCSD1, AFMID, KCNC1, SIX6, AFAP1L1, CAPN9, ACE, LYZL4, GGACT,
PHF24, NR4A1, RCC2, BCL2L14, SPINK8, PCDHGB4, BGN, PGCKA1, TSPO, CTNNB1, GABRP, FSD2, PRR3, MORN1, IL12A, AGXT, PCED1B, GNAI2, VCAM1, SLC2A7, NPBWR2, GLRA1, ZNF12, FAM219A, KLHL2,
GABRA3, VENTX, PRKCG, LRRC43, TMEM235, BIN1, TRAK1, KIF21B, ZFP92, HRH4, NLRC5, SYCE3, TASP1, EXPH5, TMCO4, FLNB, KCNG4, RNF214, SLC6A19, PDILT, HAPLN4, RAB29, GRPR, GRHL2, AGMO,
COL12A1, RHBDF2, CYP1A2, SH3BP2, PLXNA2, NLGN3, PM20D1, MXI1, SLC25A20, GCKR, PGAP2, POM121L2, GRIN2C, WWC1, KCTD16, CD276, MYO10, SELENON, BACE1, NXPE1, LBP, RGS22, GNPNAT1, LMF2, OTULINL,
HK3, PGPEP1L, TSPAN9, BRMS1, KIAA1191, GLB1L3, CACNA1S, BSPRY, NOXA1, TMEM86A, CAMK1G, ADGRA1, DMBT1, NTRK3, ZGPAT, KY, TGIF1, JAZF1, KLK4, RAB39B, RSPO4, GAS2L2, BLVRA, PPM1K, CCDC180,
NPAS4, GPR35, LCP1, GASK1A, GPR142, CHRNB1, CELF6, HSPA12A, SLC4A11, BSN, CMKLR1, SHMT1, RCOR2, CCL27, WDR53, GHSR, TNRC6C, ITLN2, HSPA12B, HPX, ABCG4, NTNG2, PSPN, ZNF606, NEU1,
AIF1, PCM1, TPRA1, GJC2, KIF3B, CERS4, CNMD, AP5S1, DEUP1, MCF2L2, SPRY4, RBM23, OMP, LAMC2, PLEKHG5, SASH3, TRDMT1, PALM3, UBASH3A, RNF41, NEK5, DDI1, AGT, RAP1A, TMX1,
OR14C36, OR9A2, AARD, CPAMD8, ARX, NPR2, RAPGEFL1, CBY1, PFKL, LTBP3, PPME1, AP3B2, WDR93, ALDH3A1, LRCH3, SPG21, CIART, ATPSCKMT, REEP1, CISH, MAGEA8, SNX22, RANBP10, ZBED4, HGD,
PPP1R9A, MYBPH, ST3GAL2, IL34, TMEM201, TEX29, GRM4, H2BW1, PON1, PLPP4, ZNF71, IL16, C1orf74, UBA7, KLF7, EPPIN, TBC1D10A, HPD, TSSK1B, IRF6, ELMOD3, VIL1, UCKL1, MAP4K2, CYTH3,
ICOSLG, APOL5, PXN, NCR2, ZNF318, RANBP3, WDR62, HAPLN3, ADAMTS15, EFCAB12, LHFPL5, FOXI1, SULF1, INCA1, NSD1, ZNF75A, PRPH2, KAZN, TMEM255A, USP19, MRGPRX1, RXRA, PHF21B, DKKL1, FARP1,
RAF1, BRSK2, ZDHHC6, HSD11B2, ANKDD1A, BET1L, ALDH5A1, CLBA1, CSPG5, GRID2, DLG5, GPC4, IDS, BBS4, CFB, GPR68, TEKT5, OR14A16, LZTFL1, MAFG, GLI2, TCF19, ENPEP, FKBP8, ZMYND10,
ACADS, FABP6, CCDC80, OPRK1, SP3, GABRE, CYP4F2, SLC18A2, COL4A2, CHST1, RCCD1, TPO, CCDC87, TSNARE1, ZBTB7C, ZNF214, SESN3, MMP1, FAP, KCNJ6, JKAMP, PLIN1, HEATR4, RHO, TMEM177,
PSME2, CDC25C, SLX9, PDE4C, HDGF, FZD2, ZNF337, LZTS3, ADM2, CMIP, NAALADL1, PDLIM4, STAT6, PRSS55, MOGS, CDHR1, VPS4A, OR2T2, COL7A1, MYO1H, ZFP36L1, MFRP, PHLDB1, RFX5, EFR3B,
TLX2, LRFN1, WHRN, ZNF827, MAGEB3, CNKSR2, HK1, NRSN1, AIPL1, GDPGP1, CCDC74B, P2RY2, CD33, TNK1, TSPAN5, ELF4, UBASH3B, OR4D5, BNC1, CFAP77, FAM234B, ELAVL3, CUL9, AIMP2, PKN3,
MAGEB4, CRABP1, KRTAP17-1, TBC1D14, SH3BP1, CRHR2, CDNF, TENM3, OR51B4, CASZ1, MICALL1, SLC49A3, SH3GL3, CCR3, TCF7L2

Link: https://depmap.org/portal/cell_line/ACH-000281
